Phenotype: decreased diameter of ulna
Species: Mus musculus
Database: Mouse Genome Informatics, Mammalian Phenotype annotations of single-gene genotypes
Description: reduced width of the cross-sectional distance that extends from one lateral edge of the ulna, through its center and to the opposite lateral edge
Identifier: MP:0008157
Synonyms: decreased outer diameter of ulna; decreased periosteal diameter of ulna; reduced diameter of ulna; reduced outer diameter of ulna; reduced periosteal diameter of ulna; thin ulna
Parent terms: is a abnormal ulna morphology; is a decreased diameter of long bones

Genes whose perturbation gives this phenotype (2):
- Lgi4 (leucine-rich repeat LGI family, member 4): Lgi4<clp>/Lgi4<clp> PMID:1652607
- Flnb (filamin, beta): Flnb<tm1Vshn>/Flnb<tm1Vshn> PMID:17510210
